Organism: Mus musculus
Source: DIANA-TarBase v9

Targets supported by HITS-CLIP (19):
Ahnak Cbl Cbll1 Cep43 Chp1 Cul2 Fam199x Il2rg Itpkb Nptn Polr2a Prr36 Pus10 Samd4b Siva1 Smchd1 Socs3 Stip1 Ubtf

microRNA: mmu-miR-7070-5p
